microRNA set: S-adenosylmethionine cycle (GO:0033353)
Species: Mus musculus
Database: miEAA, GO Annotations indirect mature

microRNAs (10):
mmu-miR-149-5p mmu-miR-15a-5p mmu-miR-290a-5p mmu-miR-292a-5p mmu-miR-3087-3p mmu-miR-3470b mmu-miR-34b-5p mmu-miR-362-5p mmu-miR-425-5p mmu-miR-541-5p
